Q fever
Homo sapiens, Alliance of Genome Resources disease annotations

A primary bacterial infectious disease that is a zoonotic infectious disease affecting multiple organs, has material basis in Coxiella burnetii, which is transmitted by inhalation of air contaminated by barnyard dust containing dried placental material, birth fluids, or excreta of infected herd animals, transmitted by ingestion of contaminated milk, transmitted by tick bites and transmitted by contact with infected person. The infection has symptom fever, has symptom headache, has symptom cough, has symptom pleuritic chest pain, has symptom myalgia and has symptom arthralgia.

Identifier: DOID:11100
Synonyms: Acute Q Fever; Acute Q Fevers; Chronic Q Fever; Chronic Q Fevers; Coxiella burnetii Fever; Coxiella burnetii Fevers
Parent terms: is a primary bacterial infectious disease; is a Gram-Negative Bacterial Infections
Evidence codes: IEP expression pattern

Associated genes (1):
- ADA (adenosine deaminase): marker, IEP PMID:9255891
